GO term: interleukin-1, type I receptor binding
Species: Homo sapiens
Database: Gene Ontology annotations
Description: Binding to a Type I interleukin-1 receptor.
Identifier: GO:0005150
Parent terms: is a interleukin-1 receptor binding
Aspect: molecular function
Evidence codes: IEA electronic annotation; IPI physical interaction

Genes annotated directly (2):
- TOLLIP (toll interacting protein): enables, IEA
- IL1RN (interleukin 1 receptor antagonist): enables, IPI with UniProtKB:P13504 PMID:1828071

Complexes and other annotated entities (1):
- Interleukin-1 antagonist complex: enables, IPI PMID:9062194
